microRNA set: positive regulation of superoxide anion generation (GO:0032930)
Species: Rattus norvegicus
Database: miEAA, GO Annotations indirect mature

microRNAs (4):
rno-miR-542-3p rno-miR-1-3p rno-miR-195-5p rno-miR-30e-5p
